# ZNF746 (zinc finger protein 746)

Organism: Homo sapiens
Source: ChEA3 tissue library, adipose
Content: genes co-expressed with the factor in samples of this tissue

Co-expressed genes (300):
METTL21A, SLC1A6, ZNF562, SHC4, AP4S1, FOXK1, FBXL18, AFG2A, ASB3, AAK1, KIR3DX1, CYP3A5, CHST12, SFT2D2, C2orf81, RDH16, CFAP251, TTC7B, SLC4A8, RP11-124L9.2, CLCN2, RILPL1, EXPH5, BCAS4, C2CD3,
ARL10, FAM227A, TET2, NOPCHAP1, C4BPB, VPS13B, FOXL2NB, MGAT4C, PCDHGA8, MCF2L2, ANKLE1, KLRD1, RP11-188C12.2, SSTR2, ABCB9, MTRFR, WFDC1, PDE6A, ATP10B, WTIP, DPY19L2P2, TNFRSF9, RPAP2, AC008072.1, CNKSR3,
PGM5P2, ORAI2, CLEC16A, GADL1, MYLK3, LIPG, TNRC6B, EFCAB3, ZNF609, UNC80, SNX27, CDKL5, PATE4, MBD5, ZNF670-ZNF695, LCLAT1, MMS22L, ALG11, CCDC122, PROSER3, AL023806.1, RPS6KA5, CTCFL, TCAF2, SLC27A5,
PRRC2C, SMG1P7, CACNA1D, HUWE1, FRK, SRGAP1, ERC1, ADGRF1, FAM193A, RP11-455G16.1, XRCC2, CREBBP, NOS1, NEDD4, LINC02898, KYNU, TEX9, RASEF, ACSM2A, SPINK9, RP11-10O17.1, MTO1, ANKRD17, CYB5R5, TTC34,
FUT2, PEX26, PLEKHD1, NBPF9, ANKRD36BP2, SMAD2, S100PBP, AC073065.3, CCDC30, RNFT2, SLC35E3, ADGRD2, KIAA2012, IYD, SLC60A2, CNTLN, EP300, HYPK, IRGQ, HCFC1, ZNF407, GLB1L3, FAM228B, LIN28A, MIPOL1,
MTCL2, RP11-648O15.1, EYA3, EFCAB12, PCNT, CHP2, UGT1A1, ALMS1, AP1M1, TMEM78, SPIRE2, CLASP1, SCN3B, ORC6, ZNF490, POLR1G, NPAP1, CCDC142, CACNB4, ZNF814, CDK12, AKR1B15, STK33, DNAH7, CCDC125,
KMT2A, ANXA13, PPP5D1P, ZC3H11D, PCDH9, KCNA7, HECTD4, SPDYE16, RP11-452D2.2, KIAA1328, SRD5A1, ATP9B, HNRNPA1P54, ZNF713, RP11-583F2.1, ZFP42, ATXN2, INTU, ATP6V0A2, PRDM7, HTN1, GPR82, TBC1D32, USP8, PDE4C,
NIBAN3, KCNJ6, ERVW-1, POTEC, SEC14L6, SLC6A20, FOXP1, HELB, NCMAP, SNX22, TSEN2, INO80C, RP11-169L17.3, ATXN3, TMEM45A, ABI2, OR7D2, ACOT11, TPH2, PRR14L, TRIM73, OPA3, WDPCP, FGGY, TMPRSS4,
RP1-76C18.1, YLPM1, OLA1P3, ZNF774, C12orf60, RP5-1000K24.2, REL, CASP16P, P2RX5-TAX1BP3, SHISA9, HTN3, KLC1, GAREM1, MYOM3, CFAP74, UPB1, RP11-386I23.1, FSIP2, CA5A, AUTS2, KMT2C, ZFYVE26, BRD4, PCDHA9, DLEU1,
CCDC171, ZNF619, RP11-820K3.3, CPLANE1, MPV17L, AP005901.1, RREB1, RP11-216M21.1, RP11-9J18.1, RP11-536C10.3, FBXL20, ZNF568, SHANK2, WDR72, TMEM236, LGSN, KPNA5, FBXL2, TVP23A, ZNF891, HERC2, CTD-2206N4.4, TCF23, ACBD7, BLOC1S6,
AC016712.1, FBXO15, SFXN5, KANSL1, ACKR2, SYT5, RNF222, RDH13, ACSF3, ZNF660, PTPN14, AC010287.1, SH2D3A, GNG4, EYS, ADAMTSL3, AC141586.5, KMT2D, CBX5, ZFHX4, NBEAL1, TFPI, SPECC1, RP11-484L7.2, MLANA,
RP11-526A4.1, EPPIN, ATG10, CYB5R4, MSANTD1, CNOT4, ASTN2, CATSPERG, SULT1B1, AGO1, ALOX12P2, GYG2P1, KCNJ14, NT5DC3, YWHAQP5, ZNF665, MED9, CCDC169, RP11-44D5.1, ZKSCAN3, ZNF26, POLR2J3, LYPD5, ANKLE2, POU2AF1
